amyotrophic lateral sclerosis type 6
Rattus norvegicus, Alliance of Genome Resources disease annotations

An amyotrophic lateral sclerosis that has material basis in mutation in the FUS gene on chromosome 16.

Identifier: DOID:0060198
Synonyms: ALS6; amyotrophic lateral sclerosis 6; amyotrophic lateral sclerosis 6, with or without frontotemporal dementia; autosomal recessive amyotrophic lateral sclerosis 6
Parent terms: is a amyotrophic lateral sclerosis; is a frontotemporal dementia
Evidence codes: IEA electronic annotation

Associated genes (6):
- Ewsr1 (EWS RNA-binding protein 1): implicated via orthology, IEA based on caz (Dme)
- Fus (Fus RNA binding protein): implicated via orthology, IEA based on FUS (Hsa), Fus (Mmu), caz (Dme)
- Fusl1 (Fus RNA binding protein like 1): implicated via orthology, IEA based on FUS (Hsa), Fus (Mmu), caz (Dme)
- Gsto1 (glutathione S-transferase omega 1): implicated via orthology, IEA based on GstO2 (Dme)
- Gsto2 (glutathione S-transferase omega 2): implicated via orthology, IEA based on GstO2 (Dme)
- Taf15 (TATA-box binding protein associated factor 15): implicated via orthology, IEA based on caz (Dme)
